Organism: Candida parapsilosis CDC317
Source: Gene Ontology annotations
Aspect: biological process
Evidence codes: IEA electronic annotation

Genes annotated directly: acts upstream of or within, IEA (5):
- CPAR2_101470 (uncharacterized protein)
- TUB4 (gamma-tubulin)
- TUB2 (beta-1 tubulin)
- TUB1 (alpha-tubulin)
- CPAR2_214070 (dynein light chain)

Further genes annotated to more specific terms (22):
CPAR2_801160, CPAR2_201100, CPAR2_202320, KIP3, DNM1, KIP2, CBK1, ASE1, YPT31, RHO3, DYN1, AFL1, CDC5, SEC14, CPAR2_106730, KIP1, CMD1, CPAR2_204760, CPAR2_201680, CPAR2_805780, NUF2, KAR3

GO term: microtubule-based process
Any cellular process that depends upon or alters the microtubule cytoskeleton, that part of the cytoskeleton comprising microtubules and their associated proteins.
Identifier: GO:0007017
Parent terms: is a cellular process
Child terms with annotated genes: microtubule cytoskeleton organization (16); microtubule-based movement (14); microtubule organizing center organization (5); spindle elongation (3); spindle midzone assembly (1)
